Organism: Homo sapiens
Source: GeneSigDB
Tissue: Stem Cell
Study organism: Human
Platform: affy_U133Plus2
Source paper: PMID 21169407, TableS31

Genes (92):
- ASPM (assembly factor for spindle microtubules)
- ATAD2 (ATPase family AAA domain containing 2)
- BIRC5 (baculoviral IAP repeat containing 5)
- BUB1 (BUB1 mitotic checkpoint serine/threonine kinase)
- BUB1B (BUB1 mitotic checkpoint serine/threonine kinase B)
- CCNA2 (cyclin A2)
- CCNB1 (cyclin B1)
- CCNB2 (cyclin B2)
- CDC20 (cell division cycle 20)
- CDC7 (cell division cycle 7)
- CDK1 (cyclin dependent kinase 1)
- CDKN3 (cyclin dependent kinase inhibitor 3)
- CENPA (centromere protein A)
- CENPF (centromere protein F)
- CENPU (centromere protein U)
- CEP55 (centrosomal protein 55)
- CIRBP (cold inducible RNA binding protein)
- CKS1B (CDC28 protein kinase regulatory subunit 1B)
- CKS2 (CDC28 protein kinase regulatory subunit 2)
- CST3 (cystatin C)
- DBF4 (DBF4-CDC7 kinase regulatory subunit)
- DLGAP5 (DLG associated protein 5)
- DSCC1 (DNA replication and sister chromatid cohesion 1)
- DTL (denticleless E3 ubiquitin protein ligase adapter)
- ECT2 (epithelial cell transforming 2)
- ESPL1 (extra spindle pole bodies like 1, separase)
- FANCI (FA complementation group I)
- FBXO5 (F-box protein 5)
- FEN1 (flap structure-specific endonuclease 1)
- FOXM1 (forkhead box M1)
- GPSM2 (G protein signaling modulator 2)
- GTPBP4 (GTP binding protein 4)
- HJURP (Holliday junction recognition protein)
- HMGB2 (high mobility group box 2)
- HMMR (hyaluronan mediated motility receptor)
- IGFBP4 (insulin like growth factor binding protein 4)
- IL6ST (interleukin 6 cytokine family signal transducer)
- ISG20L2 (interferon stimulated exonuclease gene 20 like 2)
- KIF11 (kinesin family member 11)
- KIF14 (kinesin family member 14)
- KIF15 (kinesin family member 15)
- KIF20A (kinesin family member 20A)
- KIF23 (kinesin family member 23)
- KIF2C (kinesin family member 2C)
- KIF4A (kinesin family member 4A)
- LAMB2 (laminin subunit beta 2)
- MAD2L1 (mitotic arrest deficient 2 like 1)
- MCM4 (minichromosome maintenance complex component 4)
- MCM6 (minichromosome maintenance complex component 6)
- MELK (maternal embryonic leucine zipper kinase)
- MIS18A (MIS18 kinetochore protein A)
- MSH2 (mutS homolog 2)
- MTIF2 (mitochondrial translational initiation factor 2)
- NCAPG (non-SMC condensin I complex subunit G)
- NCAPH (non-SMC condensin I complex subunit H)
- NDC80 (NDC80 kinetochore complex component)
- NEK2 (NIMA related kinase 2)
- NUSAP1 (nucleolar and spindle associated protein 1)
- OIP5 (Opa interacting protein 5)
- PAICS (phosphoribosylaminoimidazole carboxylase and phosphoribosylaminoimidazolesuccinocarboxamide synthase)
- PBK (PDZ binding kinase)
- PCLAF (PCNA clamp associated factor)
- PDSS1 (decaprenyl diphosphate synthase subunit 1)
- PRC1 (protein regulator of cytokinesis 1)
- PTTG1 (PTTG1 regulator of sister chromatid separation, securin)
- PUS7 (pseudouridine synthase 7)
- RACGAP1 (Rac GTPase activating protein 1)
- RAD51 (RAD51 recombinase)
- RAD51AP1 (RAD51 associated protein 1)
- Ranking
- RCC1 (regulator of chromosome condensation 1)
- RFC4 (replication factor C subunit 4)
- RRM2 (ribonucleotide reductase regulatory subunit M2)
- SKP2 (S-phase kinase associated protein 2)
- SMC2 (structural maintenance of chromosomes 2)
- SMC4 (structural maintenance of chromosomes 4)
- SNRPA1 (small nuclear ribonucleoprotein polypeptide A')
- SPDL1 (spindle apparatus coiled-coil protein 1)
- SPTAN1 (spectrin alpha, non-erythrocytic 1)
- Stemness
- STMN1 (stathmin 1)
- TALDO1 (transaldolase 1)
- TBC1D31 (TBC1 domain family member 31)
- TOP2A (DNA topoisomerase II alpha)
- TPX2 (TPX2 microtubule nucleation factor)
- TRIP13 (thyroid hormone receptor interactor 13)
- TTC13 (tetratricopeptide repeat domain 13)
- TTK (TTK protein kinase)
- UBE2C (ubiquitin conjugating enzyme E2 C)
- UCK2 (uridine-cytidine kinase 2)
- WBP1L (WW domain binding protein 1 like)
- ZWINT (ZW10 interacting kinetochore protein)

Signature: StemCell_Shats10_100genes_Consensus
Table S3. The Consensus Stemness Ranking CSR signature. The CSR is upregulated
 in cancer stem cell enriched samples, at advanced tumor stages and is associated with poor
 prognosis in multiple cancer types
